# gastrointestinal adenoma

Organism: Xenopus tropicalis
Source: Alliance of Genome Resources disease annotations
Evidence codes: IEA electronic annotation

Associated genes (2):
- apc (adenomatous polyposis coli): implicated via orthology, IEA based on Apc (Dme), Apc2 (Dme)
- apc2 (adenomatosis polyposis coli 2): implicated via orthology, IEA based on Apc (Dme), Apc2 (Dme)

Identifier: DOID:4147
Synonyms: GI adenoma
Parent terms: is a gastrointestinal system benign neoplasm; is a adenoma
